Relations of Homo sapiens NPRL2 in MSigDB transcription factor motif sets, through Pathway Commons

NPRL2 has its expression controlled by ELK1; ETS2; NRF1; STAT6.